negative regulation of synaptic vesicle clustering (GO:2000808)
Rattus norvegicus, miEAA, GO Annotations indirect mature

microRNAs (9):
rno-miR-26a-5p, rno-miR-26b-5p, rno-miR-21-3p, rno-miR-144-3p, rno-miR-212-3p, rno-miR-216a-5p, rno-miR-351-5p, rno-miR-21-5p, rno-miR-132-3p
